Compound: PD231997
Species: Homo sapiens
Database: Probes & Drugs

Targets (4):
- MAPT (microtubule associated protein tau): biochemical pActivity 5.0
- LMNA (lamin A/C): biochemical pActivity 5.4
- TP53 (tumor protein p53): biochemical pActivity 5.4
- THRB (thyroid hormone receptor beta): biochemical pActivity 8.55
